Organism: Homo sapiens
Source: Harmonizome dataset DISEASES Text-mining Gene-Disease Association Evidence Scores 2025
Set type: disease
Association: gene-disease associations from automated text-mining of biomedical literature
Measurement: association by text-mining

Genes (903):
MUSK, CD8A, CD4, AKT1, TTN, AIRE, LGI1, CNTNAP2, DPYSL5, GTF2I, CD5, LRP4, CD274, PIK3CA, KIT, PIK3CG, PIK3CD, PIK3CB, TP53, KCNA4, MTOR, CTLA4, AMPH, IFNG, PNMA2,
IL2, DNTT, EGFR, AGRN, RYR1, PDCD1, BIN1, PTEN, PTPRC, PIK3C3, CD99, RYR2, TGFB1, FOXP3, CD99L2, CD1C, PSMB11, MYC, CD1E, STAT3, ERBB2, CD1B, CD1A, CD1D, KRT5,
CD80, BCL2, LAG3, IL6, CD19, HAVCR2, GAD2, CTNNB1, KRAS, CD86, TNF, ACHE, IL10, GAPDH, CD28, BRAF, SRC, SOX1, DPP10, IL17A, CD40, CD34, DPP6, PDCD1LG2, CSF2,
ACTB, TIGIT, CDKN2A, HRAS, IL4, NCAM1, NRAS, IGF1R, AKT2, RAPSN, KRT19, RAG1, H2BC21, LCK, IFNA1, TNFRSF25, IL1B, PPL, DSG3, JUN, BCHE, PAX8, ITGAX, CD276, SYP,
CCND1, GZMB, ITGAM, EGF, ICOS, STAT1, CD44, TG, IDO1, EVPL, MAPK3, DSG1, AFP, CD27, PRF1, PXDN, ALB, ADAM22, PXDNL, CD68, CHRNA1, FCGR3A, FEZF2, CYLD, RPS6KB1,
TNFRSF8, CDH1, FCGR3B, GSK3B, KRT7, HIF1A, IL22, NKX2-1, CD40LG, FOXN1, RAG2, ATM, IGLON5, YAP1, IL1A, AKT3, CNTN2, ESR1, ADAM23, IL17F, DNMT3A, TNFRSF9, ENO2, A2ML1, CR2,
MDM2, CALB2, CEACAM5, FCGRT, IFNB1, TP63, IL15, CD2, WT1, COLQ, NOTCH1, NFKB1, ALK, CDK4, CXCL13, EPCAM, TLR4, CASP3, MLH1, INS, CD69, DNMT3B, CD70, IFNW1, STAT5B,
KDR, NTRK1, SELL, LOC102723407, IFNA2, CCR7, TNFRSF4, CD247, SLC2A1, SIGLEC15, CHGA, LY75, STAT5A, LY75-CD302, POMC, PRSS16, CD48, GATA3, ZIC4, CRP, CKMT1B, MS4A4A, CKM, CKMT2, TLR3,
BCL6, CREB1, CKB, HLA-A, MAP2K1, MSH2, PBRM1, SST, B3GAT1, CSF3, KCNRG, PLEK2, BTLA, DNMT1, PLEK, CD79A, MSH6, IL7, IGF1, ABL1, ANXA5, DDX53, KLHL11, CCL2, INSR,
HLA-DRB1, NUTM1, SETD2, FBXW7, CD38, GRB2, CXCL8, MYD88, DOK7, PDGFRA, FOXO1, IL13, CSF1R, TNFRSF18, PARP1, PMS2, MOG, FASLG, SNAI1, MMP9, FN1, TRDMT1, TNS4, PDGFRB, JAK2,
TLR9, MEN1, TBX21, CD7, TSR1, ADAM28, BRCA1, PMEL, BCL2L1, AOC3, DSP, PTPN22, CXCR4, KCNA1, IDH1, PRKACA, RICTOR, STAT6, LAIR1, IL7R, MUC1, PAX5, CXCL12, POU2F3, CXCL10,
SHC1, CCK, EZH2, MME, RCVRN, CD163, BAX, PECAM1, FLT1, MED22, PRKACG, IL5, PDPN, TPO, PRKACB, HDAC9, CR1, FGF2, KRT20, VSIR, ZNF396, LGALS9, NF1, TLR7, HLA-DQA1,
DST, TNFSF9, RPS6, FUT4, PTCRA, CD8B, PLK1, TNFSF13B, THY1, CRTC1, SOX2, GPT, IRS1, MED20, CXCR5, DAP3, CDH2, CDK1, MMP2, MAPK1, GRM1, RET, TNFRSF14, PTMA, ERBB3,
HCLS1, TNFSF4, BCR, FOS, CCL5, EIF4EBP1, HLA-DQB1, EPO, VSIG4, E2F1, CTTN, CCL21, ICAM1, TAB1, FGFR3, BIRC5, TSC2, MSLN, IL2RA, MYH14, ENTPD1, GZMA, FGFR1, CXCR3, BRCA2,
HLA-DRA, NT5E, KMT2A, TET2, HSP90AA1, FLT3, CXCL9, CD3E, SPN, FCGR2B, MET, FCGR2A, MYB, TNFRSF13C, CD244, PGR, HSPA4, HOXD9, ARG1, SOS2, PRKDC, CDKN1A, FOXM1, FOXO3, KLRK1,
H3C12, DNER, MAF, HMGN1, C1orf74, CCR8, HSP90AB1, BCL2L11, TGFBR1, STK11, CD3D, H3-3B, SMAD4, CDK2, MCL1, ZEB1, MAPK8, HMGB1, TLR2, MAML2, CHEK1, LMNA, B2M, GNG4, SOS1,
ARID1A, ZAP70, RPTOR, PCNA, MUC16, CCR6, KRT8, IDO2, EMB, H3-4, AVP, TERT, ALPP, HLA-DPA1, IL12RB1, PTPN11, SSX2, KITLG, VTCN1, H3C13, H3-5, PDPK1, CCR5, IQCC, KCNA3,
GRM5, NAPSA, GRIA1, CCR2, FYN, EIF2AK3, HMGA2, IL3, CARD9, IL18, LOC102723996, CCRL2, GAD1, KMT2D, SMARCA4, ITGAE, TNS2, PTK2, PLEC, HLA-B, RAF1, CCNB1, CDK6, ROS1, AR,
BPIFB1, NPM1, CD58, CASP9, SALL3, IFNA8, TNFRSF13B, ERBB4, CCL3, BTK, RAD51, CD33, ICOSLG, KSR1, MGMT, RYR3, PIK3R2, CCL4, IGF2, GPHN, SDC1, CCNA2, CD24, ADORA2A, E2F2,
RHOA, IRS2, CASP8, PTGS2, CSF1, EPPK1, EIF4E, SYK, ASXL1, SALL4, FLT4, RUNX1, METTL3, TNS1, RHEB, SMAD3, FGF7, NEFM, TOP2A, IL17RA, TCHP, LMO2, NLRP5, DPYSL4, MCM4,
PIK3C2A, IDH2, POU5F1, JAK1, IFNA17, HLA-C, TYK2, CCL25, TFRC, CALR, TGFBR2, IFNA4, RORC, HHLA2, SNAI2, FGF10, CHUK, PPARG, GSK3A, TMIGD2, CD47, NFKBIA, KCNA2, MKI67, IL2RG,
CHEK2, FGF3, ZNF341, IFNA6, TNS3, TRAF6, IFNA13, DHDH, EWSR1, IFNA7, IFNA14, MPO, TNFRSF1A, IFNA5, EOMES, ZFHX3, IKZF1, NECTIN2, TNFRSF10A, IFNAR1, CDKN2B, IFNA21, GPR17, KRT18, MYCN,
BRD4, FGF4, EP300, POLE, IFNA16, SMARCB1, IL10RB, RB1, IFNA10, FGF9, PTH, CTCF, ITGB2, TRIM33, ERVW-1, ATRX, LEF1, PLK5, NFE2L2, CDKN1B, SSTR2, KLF4, NTRK3, FLT3LG, CLDN4,
VAV1, RBM15, ERV3-1, ERVFRD-1, CDX2, ETS1, PROM1, RELB, IRF4, HNF4A, IL2RB, CXCL1, FGF8, C3, CDC42, FGF6, FGF18, CD160, NANOG, REL, SMAD2, IKBKG, CLEC7A, MMUT, ZNF429,
PKM, CNTNAP1, CCL20, RELA, GNAQ, MRC1, DSC1, CYCS, FASN, NCR1, TRIM21, FAS, TCF7, CAMTA1, TNFSF14, COL17A1, FGF17, FGF22, FGF16, SREBF1, NOB1, HIKESHI, RNF8, FGF5, SOX10,
CIITA, FGF20, TMC6, LDHA, POTEF, TNFAIP3, CCL17, CDH17, UHRF1, IRF1, MRNIP, CCL19, FANCD2, RASA1, MAPK14, LYL1, KRT14, NOTCH2, IFNGR1, YTHDC1, XIAP, SIRT1, IL1R1, DNAH8, MED21,
HNRNPC, ITGB1, CALM3, TLE1, NFKB2, IRF3, GHSR, LAMP1, MDM4, CXCL11, PSMA8, MC3R, AUNIP, TENM2, NFAT5, AXIN1, TNFSF15, CCR1, CLTA, MTAP, NRP1, CD52, IL6R, RAC1, JAK3,
FEZ2, CD22, CCNA1, NTRK2, IRF5, KCND2, CCL22, ACKR2, MLST8, KLK3, CD3G, KLRD1, TAPBP, NF2, DOCK8, CCNE1, HSPA5, CCN2, CHD4, RPS6KB2, TYROBP, NLRP3, HGF, YTHDF1, IFIH1,
DAPK1, KLRG1, EREG, KAT2B, BECN1, DCT, TWIST1, FADD, CREBBP, SFXN3, PRDM1, ULK1, XPO1, STAT4, OR4A15, CD200R1, ACE, PIK3R1, ARG2, FGFR2, CD96, HDAC2, CTAG1B, PLCG1, SOX9,
BIRC3, CARD11, CXCR2, SHH, HLA-E, CXCL5, NFATC2, TNIP1, ZEB2, RNF144B, GPC3, NOTCH3, CD200, PRL, SQSTM1, ITK, SH2D1A, EPAS1, AKT1S1, EGR1, VIM, IKBKB, TNFSF11, FOLH1, ITGAL,
FDCSP, YTHDF2, LCP2, GLS2, VIRMA, LYN, CCNL2, DLGAP5, CD59, IRF7, TSLP, STING1, FCGR1A, MB, VCAM1, BATF3, FOSL1, SOCS1, IRAK1, DLL1, KRT10, COMMD3-BMI1, NR3C1, GNAT3, ABCA1,
XBP1, VEGFC, ZC3H13, TYMS, CSK, SLC2A4, TRAF3, SPP1, AURKB, C17orf67, FHIT, GAB1, HSP90B1, FGF13, CISH, WWTR1, NTN1, BCL11B, HDAC1, KEAP1, CD55, TGFB2, THBS1, BMI1, MUC4,
YTHDF3, HLA-DPB1, CLU, UBR5, CDC20, GRIA2, NBPF14, ELAVL1, ENO1, PSMB8, MAP3K1, UNC93B1, YTHDC2, PCNX3, TCF3, THBD, ESR2, JAG1, CAMK4, WNT5A, FSCN1, CCND2, PRKCA, FEM1B, TBK1,
PTGDR, NOG, PXN, SKP2, GATA2, C4orf46, CENPF, MBP, CCR9, TBL1X, SCD5, KRTAP6-1, COL1A1, SMAD7, STK16, GLRA1, PTHLH, FOXA1, CHRND, CEACAM8, MAGEA3, IL4R, CDKN3, CX3CL1, TGFA,
CHRNE, PRTN3, POSTN, ATP7A, CAMK2G, STK3, NFATC1, TLR8, HNRNPA2B1, LRP1B, TIMP1, MSL2, CRK, BUB1, SGK1, CREB3L1, LATS1, MUC17, EIF2AK2, TAF1, ELF3, IRF8, WNT4, CX3CR1, TIMP2,
INPP5D, GFI1B, TNFRSF10B, ERCC6L, GFAP, IFNGR2, HDIP1, LILRB2, TSHR, TNFSF18, C10orf53, ZBTB16, RABIF, SRY, CALML5, CALML3, GPT2, WTAP, CYBB, KMT2C, HPRT1, MX1, MMP10, PIK3R5, CDR2,
SYBU, IL23R, RIPK1

Set: Thymoma
A thymus cancer that derives_from epithelial cells located_in the thymus. The tumor cells in a thymoma look similar to the normal cells of the thymus, grow slowly, and rarely spread beyond the thymus. (Human Disease Ontology, DOID_3275)
